# TRAM1

Organism: Homo sapiens
Source: miEAA, miRTarBase mature

microRNAs (24):
- hsa-miR-642b-3p
- hsa-miR-1207-3p
- hsa-miR-4731-3p
- hsa-miR-4271
- hsa-miR-4299
- hsa-miR-576-3p
- hsa-miR-16-5p
- hsa-miR-195-5p
- hsa-miR-125b-2-3p
- hsa-miR-5680
- hsa-miR-138-5p
- hsa-miR-155-5p
- hsa-miR-26b-5p
- hsa-miR-15b-5p
- hsa-miR-4725-3p
- hsa-miR-539-5p
- hsa-miR-15a-5p
- hsa-miR-2110
- hsa-miR-4801
- hsa-miR-200a-3p
- hsa-miR-642a-3p
- hsa-miR-6780b-5p
- hsa-miR-93-5p
- hsa-miR-141-3p
